Klebsiella phage SH-KP152226: curated Gene Ontology annotations
Source: UniProt-GOA
Evidence codes: IDA direct assay

symbiont entry into host cell via disruption of host cell glycocalyx (biological process, GO:0098996)
- SHKP152226_42 (Depolymerase, capsule K47-specific): involved in, IDA PMID:31849905
